Organism: Homo sapiens
Source: ChEA3 tissue library, lung
Content: genes co-expressed with the factor in samples of this tissue

Co-expressed genes (300):
ZKSCAN3, CRYBB2P1, RP11-307A17.2, ZNF506, GALR1, ZNF493, ALG11, ZNF585A, NXNL2, ANKLE1, EYS, TCAF2, RP5-1000K24.2, GLIPR1L2, TBC1D32, CHRNA7, ACSM2A, ZNF793, ZNF670-ZNF695, GADL1, A1BG, LRRC57, RP11-308D16.2, KCNB1, RP11-153M7.3,
GSG1, KIF6, MGAT4C, ZNF519, RP11-402K9.1, RP11-9J18.1, CCDC122, UTS2B, SLC35E3, ASB3, MTRFR, MTO1, RDH16, PCDHA4, LINC02898, LDHAL6CP, OR4A14P, CYB5R4, MED9, TECRL, RPS6KA5, EFCAB3, MYLK3, RP11-74M13.4, ZNF562,
CHP2, AC008072.1, HELB, ACOT11, SLC22A25, RILPL2, RP1-76C18.1, EPPIN, XKR9, RP11-10O17.1, DYNAP, CYB5R5, UNC13C, HTN1, MCF2L2, IGFL4, FAM221A, AL023806.1, CCDC30, AC073333.1, LRRTM4, APOL4, PARP15, HLA-L, ZNF471,
CECR7, SHC4, UNC80, ZSCAN30, SERPINA10, C4orf36, L2HGDH, DPY19L2P2, GYG2P1, C4BPB, ZC3H11D, FAM47E, ANKRD20A8P, ZDHHC15, HTRA4, KLHL33, NIBAN3, REDIC1, ANKRD20A3P, GRIN2B, TTC34, ZNF788P, TPTE2P2, CCDC125, RP11-526A4.1,
TMEM212, RPL3L, CCDC169, INO80C, CLN5, RP5-1063M23.3, WTIP, TMEM182, AP002962.1, FAM228B, CFAP69, CYSLTR1, ZNF445, PATE4, RGSL1, TTC7B, RGMA, PGBD2, RP11-484L7.2, METTL21A, RP11-536C10.3, C15orf40, ERVW-1, PGM5P2, ZNF891,
ZNF773, RP1L1, HERC2P5, OPHN1, HERC2P8, ADAMTSL3, FOXD4L5, ZNF529, SPATA6L, SULT1B1, HTN3, POTEC, GNRHR2, CYP46A1, ZNF717, KPNA5, RP11-192H23.4, ZNF37BP, LCLAT1, ORC4, DNTTIP2, DRAXIN, ASPA, MROH7, NANOG,
DUX4L26, FAM153B, ZNF527, CA5B, RP11-381O7.3, LRTM3, GABRG3, SCART1, DDHD1, SLCO1A2, STK33, ATP10B, ZNF426, PDE12, CDH8, WDPCP, KIAA1328, PPIP5K2, CT476828.20, PACRGL, ABRAXAS1, SHPRH, TPH2, CFAP92, CT476828.21,
CT476828.5, CES3, KCNK6, RAD51D, REXO1L1P, ZNF556, ZNF667, CTC-281F24.3, C2CD3, RP11-47I22.4, ATP6V0A2, SLC38A9, EFCAB6, BBS5, FAM241A, FTO, ZNF429, ATP9B, SLC14A2, FSIP2, CAPS2, NEGR1, OPRM1, STK3, TBC1D8B,
AGO3, ABCC9, USP33, TCTN1, USH2A, ZNF480, XKR4, CFAP54, SULT1C5P, SPP2, TEX9, MIPOL1, DUX4L19, TMEM45A, BLOC1S6, ZNF568, ZNF844, OR7E94P, DNAH8, ADH4, FGF13, MYORG, FBXO15, CYP3A5, HINFP,
INTU, FRRS1L, PDE6A, CA5A, SRD5A1, CCDC90B, ODF2L, CACNB4, GTF2IP13, RP11-646I6.3, TBCK, AC008565.1, SKINT1L, ZNF124, CHST12, TSSC2, RP11-749H20.3, KIR3DX1, RP11-111M22.2, ANKRD30BP2, FGGY, RASEF, TBC1D29P, UGT8, SPINK9,
C12orf60, THUMPD1, SPTLC3, PKD1L2, MAB21L3, B4GALNT2, NME7, MS4A4E, CCDC148, SLC27A5, TCP10L3, UGGT2, ZNF225, SSBP2, ABHD12B, DNM1P51, CPN2, CA6, COL28A1, ZNF383, KIAA2012, FRK, NOPCHAP1, POLR1HASP, KATNAL2,
PRDM5, STRC, ZNF665, GOLGA8F, C2orf81, EPB41L4A, FERRY3, TRIM73, DELEC1, HEMK2, CCDC144A, ZNF780A, SHISA9, SLC60A2, ABCA9, LINC00680, EPS15P1, CDC27P1, NFX1, USP17L11, HERC2P4, AC008132.13, ZNF8, NEDD4, RP11-726G1.1

Transcription factor: ZNF555 (zinc finger protein 555)
